# rno-miR-532-3p

Organism: Rattus norvegicus
Source: miRDB v6.0
Method: targets predicted by MirTarget, scored from 50 to 100; a score above 80 is most likely real

Predicted targets, score 80 to 90 (28):
- Scyl2 (SCY1 like pseudokinase 2)
- Arpc5 (actin related protein 2/3 complex, subunit 5)
- Sema3g (semaphorin 3G)
- Elk4 (ETS transcription factor ELK4)
- B3gnt7 (UDP-GlcNAc:betaGal beta-1,3-N-acetylglucosaminyltransferase 7)
- Inpp5a (inositol polyphosphate-5-phosphatase A)
- Chfr (checkpoint with forkhead and ring finger domains)
- Ndrg4 (NDRG family member 4)
- Cab39 (calcium binding protein 39)
- Ndc1 (NDC1 transmembrane nucleoporin)
- Polr2h (RNA polymerase II, I and III subunit H)
- Pdcd6ip (programmed cell death 6 interacting protein)
- Camkv (CaM kinase-like vesicle-associated)
- Sumo1 (small ubiquitin-like modifier 1)
- Calcr (calcitonin receptor)
- Arhgdib (Rho GDP dissociation inhibitor beta)
- Prep (prolyl endopeptidase)
- Lrfn2 (leucine rich repeat and fibronectin type III domain containing 2)
- Tp53inp2 (tumor protein p53 inducible nuclear protein 2)
- Lbh (LBH regulator of WNT signaling pathway)
- Il1rn (interleukin 1 receptor antagonist)
- Klhl12 (kelch-like family member 12)
- Tent4b (terminal nucleotidyltransferase 4B)
- Tnrc6b (trinucleotide repeat containing adaptor 6B)
- Pea15 (proliferation and apoptosis adaptor protein 15)
- Hic2 (HIC ZBTB transcriptional repressor 2)
- Limk2 (LIM domain kinase 2)
- Stoml3 (stomatin like 3)

Predicted targets, score 90 to 100 (7):
Gtpbp3 Il22ra2 Irgq Mgat4c Nek9 Npdc1 Ppfia4
